microRNA set: mir-3174
Organism: Homo sapiens
Source: miEAA, miRBase Family precursor

microRNAs (1):
hsa-mir-3174
